microRNA set: U2SURP
Species: Homo sapiens
Database: miEAA, NPInter mature

microRNAs (28):
hsa-miR-100-5p, hsa-miR-129-2-3p, hsa-miR-135b-5p, hsa-miR-136-3p, hsa-miR-15a-3p, hsa-miR-15b-3p, hsa-miR-16-1-3p, hsa-miR-195-3p, hsa-miR-211-3p, hsa-miR-219a-5p, hsa-miR-224-3p, hsa-miR-224-5p, hsa-miR-302b-3p, hsa-miR-331-3p, hsa-miR-340-5p, hsa-miR-371a-3p, hsa-miR-373-3p, hsa-miR-378a-5p, hsa-miR-378c, hsa-miR-378d, hsa-miR-378e, hsa-miR-422a, hsa-miR-424-3p, hsa-miR-4782-5p, hsa-miR-497-3p,
hsa-miR-520f-3p, hsa-miR-6838-5p, hsa-miR-7-2-3p
